Organism: Canis lupus familiaris
Source: Gene Ontology annotations
Aspect: cellular component
Evidence codes: IBA biological aspect of ancestor; IEA electronic annotation

Genes annotated directly (2):
- FGA: part of, IEA; IBA
- FGG: part of, IEA; IBA

Genes annotated directly: part of, IEA (7):
ANGPTL6, FGB, FGL1, FGL2, FN1, SERPINF2, THBS1

GO term: fibrinogen complex
A highly soluble, elongated protein complex found in blood plasma and involved in clot formation. It is converted into fibrin monomer by the action of thrombin. In the mouse, fibrinogen is a hexamer, 46 nm long and 9 nm maximal diameter, containing two sets of nonidentical chains (alpha, beta, and gamma) linked together by disulfide bonds.
Identifier: GO:0005577
Synonyms: fibrinogen
Parent terms: is a extracellular protein-containing complex
